Transcription factor: ZNF674 (zinc finger protein 674)
Species: Homo sapiens
Database: ChEA3 tissue library, endocrine glands
Content: genes co-expressed with the factor in samples of this tissue

Co-expressed genes (300):
RP11-805L22.2, TNNT2, ZCCHC9, RPL34P31, SERAC1, CLVS1, RP11-570L14.1, RP11-333E13.4, C20orf144, PLEKHS1, GSG1, LHX9, BRIP1, KIAA1210, RP11-44M6.3, ZNF157, MARCKSL1P2, TTLL9, RPH3A, CIART, PSPN, CIBAR1P2, SLC35B4, AC013262.1, BST1,
P2RX5-TAX1BP3, PDSS2, C12orf43, CDH18, GS1-184P14.2, GPR82, RP11-646D13.1, NOL9, CYSLTR1, DDX50P1, RPL10P3, ZNF8, SLC44A5, RP11-153I24.5, EIF3EP2, RHOXF2, ZNF576, GALNTL5, MECR, ADAM3A, ZNF880, SCNM1, CHCHD1, COX6B2, DDIAS,
UGT1A1, NUP43, MOBP, HSD17B7, TMEM169, DDX10, KMO, DNAH17, RP11-820K3.3, RP11-405L18.4, SLC60A2, SRARP, SFXN1, GRM6, HELB, NR1I3, CDH7, ACOXL, FUT6, WHAMM, TECRP1, FAM227B, LETM2, HYPK, RP11-566K19.12,
RPP14, AC007679.1, KHDC1, RPL34P27, FBXL12, ISG20, CYP8B1, TRUB2, PINLYP, CLSPN, PCDHGA5, ACBD7, RP11-365F18.3, FAR2P3, ACSM2B, MICB, FFAR1, RP11-621K7.1, ZNF260, CARD19, PDZD7, CATSPERB, RP11-324J13.1, NANP, ING2,
PLAC9, FBXW12, SMNDC1, SLC68A1, CDYL, KLHDC8B, LRTOMT, CNTLN, RPL13AP7, RPL12P8, HCN1, ATP6V0A2, LRAT, SLC8B1, RAMACL, CEP112, NEK2, SLC9B1, AL049794.1, TLCD3B, HERC2P8, RP11-603K19.1, DFFA, RPL31P50, RP11-77I22.4,
HERC2P5, IQANK1, PPIAP11, MYO3B, CDKL5, NR2E1, SHISA9, H2BC26, DCLRE1C, LIN28B, PARP11, C1orf146, AC005077.7, RNF7P1, ATP8B5P, NPHS2, ENAM, NPM3, AC005740.3, MALRD1, RP11-465I4.3, RPL12P26, WDPCP, RPL12P7, AC091493.1,
EIF4BP2, ATP5MC2, RP11-510I6.2, ZNF268, PRR7, PLPPR2, GPATCH11, KLHL6, GPR137C, ANKS3, RP11-169L17.3, PLPPR4, MPV17L, RP11-350G24.2, KCNAB3, NDE1P2, TECR, RAD9A, RP11-449H3.3, EIF4BP7, RPL21P122, PARPBP, THAP9, CREG2, CYP2B6,
NCF4, COG1, IRAK1BP1, HVCN1, MEIOC, SLC35E2A, BCORP1, LENG9, GTF2A2, FAM27E3, TENT4B, OPHN1, RP11-627K11.1, RPL13AP2, DGKB, CCL15, ISLR2, ZNF639, RPP21, SLIRP-OT1, BCAS1, SLC9A4, AC079834.1, C8orf34, PAEP,
RP11-254G11.1, ATP5MJ, FAM86DP, KLF8, ARFRP1, WFDC8, NSRP1, MIR9-1HG, DOC2A, SLC35F1, ZNF776, MSH5, MARCHF8, ZNF850, ZC3H12D, PPP1R27, RBM48, FBXL20, AC156455.2, MTND4P13, ZNF557, NME6, SPATA32, PIPSL, Z97634.3,
RP1L1, PROSER3, RNLS, NAGK, SLC60A1, IAH1, FANCC, IHO1, RPL7P9, SAG, QPCTL, ATP1B2, MKNK1, CSF3R, MMAB, BRD4, RPL23AP53, HACD1, CENPL, NUDT7, SLC12A5, RAMAC, MS4A7, RP11-288E14.2, LYPD3,
ZNF121, DRC9, RWDD1, NT5DC3, RPL12P1, RP11-122G18.7, GCSHP5, PFAS, CTC-479C5.12, ZNF66, SNTG1, WNT2B, RNASEK-C17orf49, RPL7P6, CFAP206, RP11-331G2.6, CASS4, MTBP, SPINK9, NOP10, POU5F1B, PCDHB11, RP11-846F4.6, OR7E94P, SPPL3,
RP11-151F5.2, RPL13AP6, MPLKIP, DTD2, MORN3, TTLL7, INSYN1, IGF2BP3, CCDC141, GNG7, SIM2, UTF1, NALCN, HEATR5B, FFAR2, NTAN1, SLC28A2, CDKAL1, CCDC150, ZNF724, CASP2, SV2B, LRRC28, FOXP2, RDH13
